GO term: salicylic acid binding
Species: Arabidopsis thaliana
Database: Gene Ontology annotations
Description: Binding to salicylic acid.
Identifier: GO:1901149
Parent terms: is a monocarboxylic acid binding
Aspect: molecular function
Evidence codes: HDA high-throughput direct assay; IDA direct assay; IEA electronic annotation; IMP mutant phenotype

Genes annotated directly (29):
- ACX4 (acyl-CoA oxidase 4): enables, HDA PMID:25628632
- AT1G79870 (D-isomer specific 2-hydroxyacid dehydrogenase family protein): enables, HDA PMID:25628632
- AT3G11630 (Thioredoxin superfamily protein): enables, HDA PMID:25628632
- AT5G19050 (alpha/beta-Hydrolases superfamily protein): enables, HDA PMID:25628632
- AT5G55070 (Dihydrolipoamide succinyltransferase): enables, HDA PMID:25628632
- FBA6 (Aldolase superfamily protein): enables, HDA PMID:25628632
- GAPA (glyceraldehyde 3-phosphate dehydrogenase A subunit): enables, HDA PMID:25628632
- GAPA-2 (glyceraldehyde 3-phosphate dehydrogenase A subunit 2): enables, HDA PMID:25628632
- GAPB (glyceraldehyde-3-phosphate dehydrogenase B subunit): enables, HDA PMID:25628632
- GAPC1 (glyceraldehyde-3-phosphate dehydrogenase C subunit 1): enables, HDA PMID:25628632
- GAPC2 (glyceraldehyde-3-phosphate dehydrogenase C2): enables, HDA PMID:25628632
- GPX2 (glutathione peroxidase 2): enables, HDA PMID:25628632
- GS2 (glutamine synthetase 2): enables, HDA PMID:25628632
- GSR2 (uncharacterized protein): enables, HDA PMID:25628632
- GSTF2 (glutathione S-transferase PHI 2): enables, HDA PMID:25628632
- GSTF8 (glutathione S-transferase phi 8): enables, HDA PMID:25628632
- GSTF9 (glutathione S-transferase PHI 9): enables, HDA PMID:25628632
- LOX2 (lipoxygenase 2): enables, HDA PMID:25628632
- NPR1 (regulatory protein (NPR1)): enables, IDA PMID:32788727
- NPR3 (NPR1-like protein 3): enables, IDA PMID:22699612; IMP PMID:32788727; IEA
- NPR4 (NPR1-like protein 4): enables, IDA PMID:22699612; IDA PMID:32788727; IMP PMID:32788727; IEA
- PATL1 (PATELLIN 1): enables, HDA PMID:25628632
- PSBP-1 (photosystem II subunit P-1): enables, HDA PMID:25628632
- RBCS1A (ribulose bisphosphate carboxylase small chain 1A): enables, HDA PMID:25628632
- RCN1 (ARM repeat superfamily protein): enables, HDA PMID:25628632
- SHM4 (serine hydroxymethyltransferase 4): enables, HDA PMID:25628632
- THM1 (thioredoxin M-type 1): enables, HDA PMID:25628632
- TPP2 (tripeptidyl peptidase ii): enables, HDA PMID:25628632
- UGE2 (UDP-D-glucose/UDP-D-galactose 4-epimerase 2): enables, HDA PMID:25628632
